Relations of Homo sapiens ANKRD65 in curated interaction databases, through Pathway Commons

ANKRD65 interacts with ESR2 (BioGRID) [PMID 29509190]; HECW2 (BioGRID) [PMID 24163370]; TTC19 (BioGRID) [PMID 33961781].